Organism: Homo sapiens
Source: Harmonizome dataset DisGeNET Gene-Disease Associations
Set type: disease
Association: gene-disease associations curated from genetic association studies
Measurement: genetic association by data aggregation from genome-wide association and other genetic association studies

Genes (34):
COL5A1, TGFB2, FBN1, ADAMTSL2, OAF, PORCN, COL18A1, EXOC6B, NECTIN1, AASS, NDP, BCOR, B3GALT6, ASPH, TAP2, COL11A1, P3H2, TAP1, CPAMD8, ADAMTSL4, COL1A1, COL2A1, MOCS2, FBN2, TAPBP,
SUOX, LTBP2, ADAMTS17, COL5A2, FOXE3, EGF, ADAMTS10, CBS, HSPG2

Gene set: Ectopia Lentis
Dislocation or malposition of the crystalline lens of the eye. A partial displacement (or dislocation) of the lens is described as a subluxation of the lens, while a complete displacement is termed luxation of the lens. A complete displacement occurs if the lens is completely outside the patellar fossa of the lens, either in the anterior chamber, in the vitreous, or directly on the retina. If the lens is partially displaced but still contained within the lens space, then it is termed subluxation. (Human Phenotype Ontology, HP_0001083)
Link: https://www.disgenet.org/browser/0/1/0/C1644196
